Organism: Homo sapiens
Source: Harmonizome dataset Reactome Pathways 2024
Set type: pathway
Association: protein-pathway associations from curated pathways
Measurement: association by literature curation

Genes (84):
INO80, COPS7A, POLD3, ERCC5, RAD23A, SUMO1, PIAS3, MCRS1, ERCC4, POLD4, GTF2H4, CUL4B, INO80D, CETN2, CUL4A, UBE2I, USP45, RFC5, RPS27A, ERCC1, CHD1L, ACTL6A, ERCC2, POLE3, PCNA,
RUVBL1, POLE, UBB, RBX1, COPS4, LIG3, POLE2, ERCC3, POLD2, POLK, RFC4, RNF111, DDB2, SUMO2, COPS3, RPA3, LIG1, XPA, RFC1, PARP2, XPC, RFC2, POLD1, PIAS1, MNAT1,
COPS8, POLE4, INO80E, PARP1, ACTR5, RPA2, GPS1, ACTB, GTF2H5, RPA1, INO80B, UBE2N, ACTR8, CDK7, RFC3, GTF2H2, COPS7B, NFRKB, UBA52, COPS6, UBE2V2, COPS5, UBC, YY1, COPS2,
GTF2H3, TFPT, DDB1, XRCC1, INO80C, GTF2H1, SUMO3, RAD23B, CCNH

Set: Global Genome Nucleotide Excision Repair (GG-NER)
Link: https://reactome.org/PathwayBrowser/#/R-HSA-5696399
